beta-ionone
Homo sapiens, Harmonizome dataset CTD Gene-Chemical Interactions

An ionone that is but-3-en-2-one substituted by a 2,6,6-trimethylcyclohex-1-en-1-yl group at position 4. (Chemical Entities of Biological Interest Ontology, CHEBI_32325)

Link: http://ctdbase.org/detail.go?type=chem&acc=C008157
Set type: chemical
Association: gene-chemical associations by manual literature curation
Measurement: association by literature curation

Genes (10):
- RELA (RELA proto-oncogene, NF-kB subunit)
- TNF (tumor necrosis factor)
- NFKB1 (nuclear factor kappa B subunit 1)
- NOS2 (nitric oxide synthase 2)
- BCL2 (BCL2 apoptosis regulator)
- CASP3 (caspase 3)
- MAPK3 (mitogen-activated protein kinase 3)
- PTGS2 (prostaglandin-endoperoxide synthase 2)
- MAPK1 (mitogen-activated protein kinase 1)
- LMNB1 (lamin B1)
